# Angioblastic Meningioma

Organism: Homo sapiens
Source: DisGeNET, curated associations
Class: Neoplastic Process

Associated genes (12):
- AKT1 (AKT serine/threonine kinase 1): score 0.30; CTD; 1 papers
- ALAD (aminolevulinate dehydratase): score 0.30; CTD; 1 papers
- CST3 (cystatin C): score 0.30; CTD; 1 papers
- CSTB (cystatin B): score 0.30; CTD; 1 papers
- CTSL (cathepsin L): score 0.30; CTD; 1 papers
- HES1 (hes family bHLH transcription factor 1): score 0.30; CTD; 1 papers
- NF2 (NF2, moesin-ezrin-radixin like (MERLIN) tumor suppressor): score 0.30; CTD; 1 papers
- PGR (progesterone receptor): score 0.30; CTD; 3 papers
- PTEN (phosphatase and tensin homolog): score 0.30; CTD; 1 papers
- SMO (smoothened, frizzled class receptor): score 0.30; CTD; 1 papers
- MLLT10 (MLLT10 histone lysine methyltransferase DOT1L cofactor): score 0.30; CTD; 1 papers
- BAP1 (BRCA1 associated deubiquitinase 1): score 0.30; CTD; 1 papers

UMLS: C1527197
